Gene list: otosclerosis
Organism: Homo sapiens
Source: Enrichr library OMIM Expanded
Set type: genes associated with a disease
Resource: http://www.omim.org/downloads

Genes (83):
- ADCY1 (adenylate cyclase 1)
- ADCY2 (adenylate cyclase 2)
- ADCY5 (adenylate cyclase 5)
- ADORA2A (adenosine A2a receptor)
- ADRB2 (adrenoceptor beta 2)
- AHR (aryl hydrocarbon receptor)
- AIP (AHR interacting HSP90 co-chaperone)
- AKAP13 (A-kinase anchoring protein 13)
- APC (APC regulator of Wnt signaling pathway)
- ARHGEF4 (Rho guanine nucleotide exchange factor 4)
- ARNT (aryl hydrocarbon receptor nuclear translocator)
- AXIN2 (axin 2)
- BUB1 (BUB1 mitotic checkpoint serine/threonine kinase)
- CAV1 (caveolin 1)
- CAV3 (caveolin 3)
- CCND1 (cyclin D1)
- CDK1 (cyclin dependent kinase 1)
- CDX2 (caudal type homeobox 2)
- CEBPA (CCAAT enhancer binding protein alpha)
- CGA (glycoprotein hormones, alpha polypeptide)
- CREB1 (cAMP responsive element binding protein 1)
- CREBBP (CREB binding lysine acetyltransferase)
- CRHR1 (corticotropin releasing hormone receptor 1)
- CSNK2A1 (casein kinase 2 alpha 1)
- CSNK2A2 (casein kinase 2 alpha 2)
- CTBP1 (C-terminal binding protein 1)
- CTNNB1 (catenin beta 1)
- CXCR2 (C-X-C motif chemokine receptor 2)
- DRD1 (dopamine receptor D1)
- DRD2 (dopamine receptor D2)
- EGFR (epidermal growth factor receptor)
- EP300 (EP300 lysine acetyltransferase)
- FOS (Fos proto-oncogene, AP-1 transcription factor subunit)
- FUS (FUS DNA/RNA binding protein)
- GIPC1 (GIPC PDZ domain containing family member 1)
- GNAI2 (G protein subunit alpha i2)
- GNAQ (G protein subunit alpha q)
- GNAS (GNAS complex locus)
- GTF2B (general transcription factor IIB)
- HDAC2 (histone deacetylase 2)
- HMGA2 (high mobility group AT-hook 2)
- HNF1A (HNF1 homeobox A)
- HNF1B (HNF1 homeobox B)
- HNF4A (hepatocyte nuclear factor 4 alpha)
- HSP90AA1 (heat shock protein 90 alpha family class A member 1)
- IGF1R (insulin like growth factor 1 receptor)
- IQGAP1 (IQ motif containing GTPase activating protein 1)
- JAK1 (Janus kinase 1)
- JAK2 (Janus kinase 2)
- KPNA2 (karyopherin subunit alpha 2)
- LHB (luteinizing hormone subunit beta)
- LHCGR (luteinizing hormone/choriogonadotropin receptor)
- MEN1 (menin 1)
- NCOR2 (nuclear receptor corepressor 2)
- NFKB1 (nuclear factor kappa B subunit 1)
- NHERF1 (NHERF family PDZ scaffold protein 1)
- NR2F1 (nuclear receptor subfamily 2 group F member 1)
- OPRD1 (opioid receptor delta 1)
- OTSC2 (otosclerosis 2)
- OTSC3 (otosclerosis 3)
- OTSC4 (otosclerosis 4)
- OTSC5 (otosclerosis 5)
- OTSC7 (otosclerosis 7)
- PIK3R1 (phosphoinositide-3-kinase regulatory subunit 1)
- PLAG1 (PLAG1 zinc finger)
- POU2F1 (POU class 2 homeobox 1)
- PPARA (peroxisome proliferator activated receptor alpha)
- PPP2CA (protein phosphatase 2 catalytic subunit alpha)
- PRKACA (protein kinase cAMP-activated catalytic subunit alpha)
- PTGIR (prostaglandin I2 receptor)
- PTK2 (protein tyrosine kinase 2)
- PTPN13 (protein tyrosine phosphatase non-receptor type 13)
- PTPRK (protein tyrosine phosphatase receptor type K)
- PTPRU (protein tyrosine phosphatase receptor type U)
- RELA (RELA proto-oncogene, NF-kB subunit)
- RGS18 (regulator of G protein signaling 18)
- SMAD1 (SMAD family member 1)
- STAT3 (signal transducer and activator of transcription 3)
- TFAP2A (transcription factor AP-2 alpha)
- THRA (thyroid hormone receptor alpha)
- TSHB (thyroid stimulating hormone subunit beta)
- TSHR (thyroid stimulating hormone receptor)
- VIPR1 (vasoactive intestinal peptide receptor 1)
